GO term: sterol biosynthetic process
Species: Canis lupus familiaris
Database: Gene Ontology annotations
Description: The chemical reactions and pathways resulting in the formation of sterols, steroids with one or more hydroxyl groups and a hydrocarbon side-chain in the molecule.
Identifier: GO:0016126
Synonyms: sterol anabolism; sterol biosynthesis; sterol formation; sterol synthesis
Parent terms: is a steroid biosynthetic process; is a sterol metabolic process
Child terms with annotated genes: cholesterol biosynthetic process (21); zymosterol biosynthetic process (15)
Aspect: biological process
Evidence codes: IBA biological aspect of ancestor; IEA electronic annotation

Genes annotated directly (1):
- SQLE (squalene epoxidase): involved in, IEA; IBA

Genes annotated directly: involved in, IEA (8):
PMVK, LBR, EBP, TM7SF2, INSIG2, DHCR7, INSIG1, HMGCR

Further genes annotated to more specific terms (17):
A0A8I3Q042 HMGCS1 LOC102153215 FDPS G6PD A0A8I3PBT3 LOC102154725 MVK FDFT1 DHCR24 IDI1 HSD17B7 NSDHL SC5D LSS MVD ARV1
